Organism: Homo sapiens
Source: Harmonizome dataset NURSA Protein Complexes
Set type: protein complex
Association: protein-protein complex associations by identification of protein in complex recovered using IP-MS
Measurement: protein complex by immuno-precipitation followed by mass spectrometry

Genes (441):
ACTB, ACTC1, ACTG1, ACTG2, ACTL6A, ACTN4, AHSA1, AKAP13, AKIRIN1, AKIRIN2, ALDH3A1, ALYREF, ANLN, ANXA2, ARFGEF1, ARFGEF2, ARHGEF2, ARID1A, ARID2, ATP2A1, ATR, ATRIP, BAG2, BCL7B, BCL7C,
BRD7, BRIX1, BUD13, C1orf87, CAPRIN1, CCAR2, CCNH, CCNT1, CDC5L, CDK7, CDK9, CEP170, CHAF1B, CHD4, CKAP5, CLASP1, CLASP2, CMSS1, CNNM3, CNOT1, CNOT11, COIL, COPZ1, CREBBP, CTTN,
DCD, DDB1, DDX17, DDX21, DDX23, DDX24, DDX39A, DDX3X, DDX3Y, DDX46, DDX5, DDX50, DDX52, DHX15, DHX9, DIDO1, DKC1, DNAJA1, DSP, EBNA1BP2, ECT2, EEF1A2, EFTUD2, EIF2S1, EIF4A3,
EIF6, ELAVL1, ELOC, EMG1, ENO1, EP300, EPM2AIP1, EPRS1, ERCC2, ERCC3, ERCC5, ERH, EWSR1, EXOSC10, EXOSC4, EXOSC5, EXOSC6, EXOSC8, EXOSC9, FAM124A, FANCI, FEN1, FIGNL1, FIP1L1, FIRRM,
FOXP1, FUS, G3BP1, GAPDH, GATAD2A, GATAD2B, GLI1, GTF2H1, GTF2H2, GTF2H2B, GTF2H2C_2, GTF2H3, GTF2H4, GTF2I, GTF3C2, GTF3C3, GTF3C5, H1-1, H1-10, H1-3, H1-6, H2AC18, H2AC8, H2BC10, H4C16,
HDAC1, HIP1R, HLTF, HNRNPA0, HNRNPA1, HNRNPA2B1, HNRNPA3, HNRNPAB, HNRNPC, HNRNPD, HNRNPF, HNRNPH2, HNRNPK, HNRNPM, HNRNPR, HNRNPU, HNRNPUL1, HP1BP3, HRNR, HSD17B4, HSP90AA1, HSP90AB1, HSP90B1, HSPA1B, HSPA2,
HSPA5, HSPA6, HSPA8, HSPA9, HSPB1, HSPD1, IGFBP3, ILF2, ILF3, JPH4, KIF22, KIF23, KIFC1, KPNA2, KPNB1, LAMC1, LARP7, LMNA, LMO7, LRFN3, LSM3, LSM4, LSM6, LSM8, LYAR,
MAD1L1, MAGED2, MAP2, MATR3, MCM8, MDC1, MED17, MED21, MED4, MEF2A, MEF2C, MEF2D, MEPCE, MKI67, MNAT1, MOB1A, MPHOSPH6, MRTFA, MTA2, MTREX, MYBBP1A, MYH9, MYL12A, MYO1C, NAT10,
NAV1, NCOA3, NDRG1, NEFM, NF2, NIBAN2, NIPBL, NOLC1, NONO, NOP2, NOP56, NOP58, NPM1, NUCLEOLIN, NUDT21, NUMA1, NUP153, PARP1, PATL1, PBRM1, PCBP1, PCBP2, PDCD10, PHF10, PHGDH,
PML, PNO1, POLDIP3, POLR1E, POLR2H, PPIB, PPIH, PPP1CC, PRDX1, PRDX2, PRDX6, PRKDC, PRPF19, PRPF3, PRPF31, PRPF4, PRPF6, PRPF8, PRRC2C, PSMA1, PSMA2, PSMA3, PSMA4, PSMA5, PSMA6,
PSMA7, PSMA8, PSMB1, PSMB2, PSMB3, PSMB4, PSMB5, PSMB6, PSMB7, PSMB8, PSMC6, PSME3, PSPC1, PTBP1, PUF60, PUM1, PYM1, RAB2A, RACGAP1, RANBP2, RANGAP1, RBBP4, RBM14, RBM22, RBM28,
RBM39, RBMXL1, RCN1, RFC1, RFC2, RFC3, RFC4, RFC5, RIF1, RPA1, RPA2, RPA3, RPL10, RPL10A, RPL11, RPL12, RPL13, RPL13A, RPL14, RPL15, RPL17P39, RPL18, RPL18A, RPL19, RPL21,
RPL23A, RPL24, RPL26L1, RPL27, RPL27A, RPL28, RPL29, RPL3, RPL31, RPL35, RPL37A, RPL4, RPL5, RPL6, RPL7, RPL7A, RPL8, RPL9, RPLP0, RPLP1, RPLP2, RPS11, RPS13, RPS14, RPS15A,
RPS16, RPS17, RPS18, RPS19, RPS2, RPS23, RPS24, RPS25, RPS27A, RPS3, RPS3A, RPS4X, RPS4Y1, RPS5, RPS6, RPS7, RPS8, RPS9, RRP12, RUVBL1, RUVBL2, SART3, SCAF4, SEC16A, SEPTIN2,
SEPTIN6, SEPTIN7, SEPTIN9, SERPINC1, SET, SF3B3, SFPQ, SLTM, SMARCA1, SMARCA2, SMARCA4, SMARCA5, SMARCB1, SMARCC1, SMARCC2, SMARCD1, SMARCD2, SMARCD3, SMARCE1, SMG1, SNRNP200, SNRNP40, SNRPA1, SNRPB2, SNRPD1,
SNRPD2, SNRPD3, SNRPF, SNRPN, SNU13, SNX8, SORBS2, SPTAN1, SPTBN1, SRP14, SRRM2, SYNCRIP, SYNE1, TAF5L, TAF6, TARDBP, TBL3, TCOF1, TFPT, THRAP3, TMOD3, TMPO, TOP1, TOP2A, TOP2B,
TP53BP2, TPM2, TPM3, TPRKB, TPX2, TRIM33, TRIP13, TRMT112, TRRAP, TTN, TUBA1B, TUBA1C, TUBA3E, TUBB, TUBB2A, TUBB3, TUBB4B, TUBB6, U2AF1, U2AF2, UBA52, UBR5, UBTF, USP39, USP7,
USP9X, VIM, WDR5, WRNIP1, XPO1, XRCC5, XRCC6, YBX1, YWHAE, YWHAG, YWHAZ, ZC3H14, ZFC3H1, ZFP90, ZNF280A, ZNF280B

Gene set: BL117 (ATR)
